Organism: Homo sapiens
Source: Orphanet rare diseases and associated genes

Associated genes (1):
- SC5D (sterol-C5-desaturase): disease-causing germline mutation(s), PMID:12812989

Disease: Lathosterolosis
Lathosterolosis is an extremely rare inborn error of sterol biosynthesis characterized by facial dysmorphism, congenital anomalies (including limb and kidney anomalies), failure to thrive, developmental delay and liver disease.
Identifier: ORPHA:46059
Parent terms: is a Sterol biosynthesis disorder; is a Multiple congenital anomalies/dysmorphic syndrome-intellectual disability; is a Genetic multiple congenital anomalies/dysmorphic syndrome-intellectual disability; is a Metabolic disease with cataract
